Disease: hereditary spastic paraplegia 64
Species: Homo sapiens
Database: Rat Genome Database disease ontology annotations
Description: A hereditary spastic paraplegia that has material basis in mutation in the ENTPD1 gene on chromosome 10q24.
Identifier: DOID:0110815
Synonyms: autosomal recessive spastic paraplegia 64; autosomal recessive spastic paraplegia type 64; SPG64
Parent terms: is a autosomal recessive disease; is a hereditary spastic paraplegia
Evidence codes: IAGP association of genotype and phenotype

Genes annotated directly (1):
- ENTPD1 (ectonucleoside triphosphate diphosphohydrolase 1): IAGP from OMIM
